Organism: Candida tropicalis MYA-3404
Source: Gene Ontology annotations
Aspect: cellular component
Evidence codes: IEA electronic annotation

Genes annotated directly: located in, IEA (6):
ABG1, BCY1, CTRG_01393, TPK2, VPS41, YPT72

Further genes annotated to more specific terms (10):
CTRG_03204 FET33 TFP1 STV1 ROA1 YVC1 CTRG_04475 VMA10 VMA13 VPH1

GO term: vacuolar membrane
The lipid bilayer surrounding the vacuole and separating its contents from the cytoplasm of the cell.
Identifier: GO:0005774
Parent terms: is a bounding membrane of organelle; part of vacuole
Child terms with annotated genes: vacuolar proton-transporting V-type ATPase complex (4); lytic vacuole membrane (7)
